Organism: Gallus gallus
Source: Gene Ontology annotations
Aspect: biological process
Evidence codes: IEA electronic annotation

Genes annotated directly (1):
- DMD (dystrophin): involved in, IEA

Further genes annotated to more specific terms (26):
A0A8V1A1B4 ANK2 CACNA1C CACNA1D CACNA2D1 CACNB2 DLG1 GPD1L HCN4 KCNE1 KCNE2 KCNE3 KCNE4 KCNE5 KCNH2 KCNH6 KCNJ2 KCNJ5 KCNJ8 KCNQ1 LOC395944 PKP2 RYR2 SCN4B SCN5A
SNTA1

GO term: cardiac muscle cell action potential
An action potential that occurs in a cardiac muscle cell.
Identifier: GO:0086001
Parent terms: is a action potential
Child terms with annotated genes: cardiac muscle cell action potential involved in contraction (22); membrane depolarization during cardiac muscle cell action potential (9); membrane repolarization during cardiac muscle cell action potential (13); SA node cell action potential (2); AV node cell action potential (4); bundle of His cell action potential (2)
